Organism: Bos taurus
Source: Gene Ontology annotations
Aspect: molecular function
Evidence codes: IEA electronic annotation

Genes annotated directly (1):
- CYP39A1 (cytochrome P450 family 39 subfamily A member 1): enables, IEA

GO term: 24S-hydroxycholesterol 7-alpha-hydroxylase activity
Catalysis of the reaction: (24S)-hydroxycholesterol + O2 + reduced [NADPH-hemoprotein reductase] = (24S)-7alpha-dihydroxycholesterol + H+ + H2O + oxidized [NADPH-hemoprotein reductase].
Identifier: GO:0033782
Parent terms: is a steroid 7-alpha-hydroxylase activity; is a oxidoreductase activity, acting on paired donors, with incorporation or reduction of molecular oxygen, reduced flavin or flavoprotein as one donor, and incorporation of one atom of oxygen
